Organism: Mus musculus
Source: TFLink, small-scale evidence

Targets (2):
- Fgf1 (fibroblast growth factor 1): chromatin immunoprecipitation assay, inferred by curator [GTRD, TRRUST]; PMID 29087512, 27924024, 20189986
- Map1a (microtubule-associated protein 1 A): chromatin immunoprecipitation assay, inferred by curator [GTRD, TRRUST]; PMID 12411430, 29087512, 27924024

Transcription factor: Rfx1 (regulatory factor X, 1 (influences HLA class II expression))
